PCNA-p21 complex
Bos taurus, Gene Ontology annotations

A protein complex that contains the cyclin-dependent protein kinase inhibitor p21WAF1/CIP1 bound to PCNA; formation of the complex inhibits DNA replication.

Identifier: GO:0070557
Parent terms: is a nuclear protein-containing complex
Aspect: cellular component
Evidence codes: IEA electronic annotation; ISS sequence or structural similarity

Genes annotated directly (2):
- PCNA (proliferating cell nuclear antigen): part of, ISS; IEA
- CDKN1A (cyclin dependent kinase inhibitor 1A): part of, IEA
